# pronephric nephron tubule development

Organism: Danio rerio
Source: Gene Ontology annotations
Aspect: biological process
Evidence codes: IMP mutant phenotype

The process whose specific outcome is the progression of a pronephric nephron tubule over time, from its formation to the mature structure. The pronephric nephron tubule is an epithelial tube that is part of the pronephric nephron and connects the filtration unit (glomerulus or glomus) of the pronephros to the pronephric duct.

Genes annotated directly (2):
- bnc2 (basonuclin zinc finger protein 2): acts upstream of or within, IMP PMID:31051115
- gldc (glycine decarboxylase): acts upstream of or within, IMP PMID:36551976

Further genes annotated to more specific terms (14):
- sim1a (SIM bHLH transcription factor 1a)
- fn1a (fibronectin 1a)
- hand2 (heart and neural crest derivatives expressed 2)
- ocrl (OCRL inositol polyphosphate-5-phosphatase)
- prkci (protein kinase C, iota)
- ift74 (intraflagellar transport 74)
- efhc2 (EF-hand domain containing 2)
- etv4 (ETS variant transcription factor 4)
- osr1 (odd-skipped related transcription factor 1)
- irx3b (iroquois homeobox 3b)
- emx1 (empty spiracles homeobox 1)
- tfap2a (transcription factor AP-2 alpha)
- etv5a (ETS variant transcription factor 5a)
- ezh2 (enhancer of zeste 2 polycomb repressive complex 2 subunit)

Identifier: GO:0039020
Parent terms: is a nephron tubule development; part of pronephric nephron development
Child terms with annotated genes: pronephric proximal tubule development (4); pronephric distal tubule development (4); pronephric nephron tubule epithelial cell differentiation (6); pronephric nephron tubule morphogenesis (4)
